Organism: Mus musculus
Source: Mouse Genome Informatics, Mammalian Phenotype annotations of single-gene genotypes

Genes whose perturbation gives this phenotype (2):
- Ednrb (endothelin receptor type B): Ednrb<tm1Ywa>/Ednrb<tm1Ywa> PMID:24945437
- Slc12a2 (solute carrier family 12, member 2): Slc12a2<em1Dlp>/Slc12a2<+> PMID:31655271; Slc12a2<em1Dlp>/Slc12a2<em1Dlp> PMID:31655271

Phenotype: decreased feces water content
decrease in the amount of water in the feces
Identifier: MP:0014484
Synonyms: reduced faeces water level
Parent terms: is a abnormal feces water content
